Transcription factor: ZNF85 (zinc finger protein 85)
Species: Homo sapiens
Database: ChEA3 tissue library, liver
Content: genes co-expressed with the factor in samples of this tissue

Co-expressed genes (300):
ZNF430, ZNF184, IMPG2, ZNF43, RFX3, MTF2, NEMF, ZNF626, CEP135, ZNF737, NPAT, ZNF549, PPP1R12A, PBRM1, ZNF681, OR7D2, CEP128, ZNF724, TET2, WDR17, CRLF3, CELF2, SENP7, ZNF678, HMGB1P8,
MIS18BP1, SP4, ZNF431, ZNF620, MCPH1, STARD3NL, ZNF714, REST, SLC24A4, PHIP, PDS5B, ZNF136, ZNF93, MBD5, ESCO1, ZNF829, SHLD1, ANKRD36C, ADAM29, ZNF280C, PCNX4, RP11-244H3.4, ZNF555, ZNF225, ICA1L,
QTMAN, ZNF382, SLC19A4P, STK17B, RAB38, NCOA1, ZNF708, CDKAL1, CENPCP1, TAF1L, ZNF92, CLHC1, RO60, CCDC171, G2E3, CENPL, CCDC66, ZNF677, FANCM, ZFP82, AC000367.1, PPP2R3C, KIAA0586, FBXO33, CLASP2,
ZNF582, ATAD2B, RP11-382D8.5, CENPC, ZNF426, MCTP2, CEP350, PIBF1, RP11-169L17.3, ACYP1, PIK3CG, RPS6KA5, ITPRIPL1, ZNF234, EFCAB6, KLHL28, LIN52, NOS1, APPL1, ZNF14, MAPK1IP1L, ZNF660, HAUS3, ARHGAP15, USP33,
RAB39B, UBE3D, EIF4E, TRAT1, KDM5A, ZNF850, GBP6, ZNF484, ZNF571, KBTBD2, PCDH11X, ANKRD49, ZNF551, ZNF81, BNIP3P37, INIP, MMS22L, ZNF157, ZNF639, PRKCB, INPP5D, AC098614.2, CYP27C1, KIAA1586, KCNA7,
ZNF101, DPY19L1P1, ZNF570, RP11-157G21.2, ICE2, TESPA1, CEP112, DOCK10, ZNF257, KIR3DX1, TMEM67, ZNF227, ZNF738, RAD51B, ZNF625, UBA3, S100PBP, JAK2, ATM, PDCD6IPP2, TRMT10B, ARMC8, RP11-176H8.1, RNF6, SMAD2,
TMED8, ZNF283, PRKCQ, INTS2, OMG, ARL11, RP3-499B10.3, GEMIN2, VRK2, CTD-2521M24.4, FOXP1, CYP4F8, ALMS1, USP37, KDM4C, SLFN12L, BTLA, GNPDA2, RAPGEF6, ZZZ3, CTD-2179L22.1, ZNF180, RCSD1, CDC73, ST8SIA6,
ZNF480, RP13-93L13.2, CEP97, FBXO34, ZNF644, GALC, MOB1A, QTRT2, ZSCAN12, TOPORS, SEPTIN7, PRPF40A, CEP19, AGTPBP1, RP11-613M10.8, LDAH, RP11-44D5.1, NECAB1, ZNF486, LSM8, STAP1, HELB, C2orf81, VAV3, TOGARAM1,
MTRNR2L11, SENP6, RP11-307A17.2, HSF2, PPP5D1P, TRIM13, MATR3, RHOH, AP4S1, DMC1, TEX10, ZNF544, ZNF207, RP11-38C17.1, VRK1, ANKRD36, SNW1, AC006042.8, TYW5, B3GLCT, AP5M1, RBL1, GPR141, RP11-393I2.2, LY75,
COA1, BCLAF1, RESF1, AC111200.2, MAP4K5, RP11-705C15.2, SPAST, FZD3, HTN3, USP1, ARID2, TRAF5, AFG2A, CTD-2370N5.3, GAB3, RP11-9J18.1, SENP5, CRACR2A, CENPP, ZGRF1, SPINK9, KCNQ5, PIK3CA, RP11-47I22.4, PTPN7,
TCEANC, IKZF1, KRABD5, HTR3B, BARD1, CYP20A1, ZNF91, FAR1, ARFGEF1, MTCO1P25, QRSL1P3, ZNF701, TRIP11, RP11-382A20.3, MLC1, SPICE1, TDP1, ATF7IP, ZNF169, FLI1, ELF1, HINFP, VTI1A, ARHGEF6, CHD9,
TTLL9, MTRNR2L10, SCML2, PACRGL, PRDM5, RP11-75L1.2, OPRD1, ZNF28, SIDT1, BLOC1S5, FAM204A, RBBP4, ZNF347, RP11-2I17.1, TBCK, SYK, PNLIPRP1, NAA25, HRH4, UVRAG, AMZ2P1, FER, DCP2, APC, PHC3
